nasal gland degeneration
Mus musculus, Mouse Genome Informatics, Mammalian Phenotype annotations of single-gene genotypes

a retrogressive impairment of function or destruction of any of the seromucous glands found in the respiratory region of the nasal mucous membrane

Identifier: MP:0013581
Parent terms: is a abnormal nasal gland morphology

Genes whose perturbation gives this phenotype (1):
- Sec23b (SEC23 homolog B, COPII coat complex component): Sec23b<Gt(AD0407)Wtsi>/Sec23b<Gt(AD0407)Wtsi> PMID:22745161; Sec23b<tm1a(EUCOMM)Wtsi>/Sec23b<tm1a(EUCOMM)Wtsi> PMID:22745161; Sec23b<tm1b(EUCOMM)Wtsi>/Sec23b<tm1b(EUCOMM)Wtsi> PMID:22745161
